Pathway: Regulation of KIT signaling
Species: Rattus norvegicus
Database: Reactome, Enrichment Map gene sets
Identifier: 10185143
Note: members projected from human orthologs

Genes (13):
Sos1, Grb2, Kitlg, Cbl, Fyn, Sh2b2, Prkca, Lyn, Ptpn6, Lck, Yes1, Src, Kit
